Organism: Homo sapiens
Source: Harmonizome dataset DepMap CRISPR Gene Dependency
Set type: cell line
Association: gene-cell line associations by sensitivity of cell line to gene knockdown
Measurement: relative cell proliferation

Genes (825):
HMX2, HDDC2, PTPRA, HMX3, TMEM203, GAB3, RRM2B, PLCG2, CSTF2T, SLC25A32, ZBTB44, BCL11A, USP48, ZFP64, H1-5, MEIS2, AHRR, RPS27L, PDCD4, CARNMT1, SUCLG2, KAT6B, IRF8, SIK3, ZBTB14,
RSF1, PTPN2, REEP4, WSB1, TALDO1, EPN1, UBE2E1, SIAH1, LYL1, ZNF253, CEBPG, GFI1, KCNQ5, ARID3A, PXK, TERT, BAZ2B, CTBP1, SOS2, OPN3, LMO2, SPEN, SHMT2, HLX, COPS7B,
COQ6, MEF2D, PDE7A, SLC19A1, NCKAP1L, SIAH2, MTHFD2, MRFAP1, MORC3, STAT5B, PRMT7, SUB1, MLLT1, ANKRD54, RBPJ, PIM1, C6orf62, IKZF1, ATXN7L2, PDXK, SCAF8, EDEM1, SPI1, CNOT4, GHRL,
CXCR4, UBE2V2, WDR89, SMG9, EDRF1, TMEM126B, BCL2, YBEY, SUMO3, MIDN, UBR7, FANCG, AHR, SLC52A2, COA4, MLLT10, LARP4B, SRSF5, PRKAA1, GTF2H5, XPO4, NCOA2, RNF7, KIF20B, H2BC7,
PPOX, ZMYND15, VAPA, PEDS1, MTMR14, NBEAL2, PRKAB1, ARHGAP45, PEX11G, ID2, RNF222, IRF2BP1, DDX31, GATA2, IQGAP3, KIDINS220, HOXA9, KCTD6, FAM161B, CTDSP1, FLI1, ADCK5, SLC29A1, GAB2, NUFIP2,
ANAPC7, RNF24, ALAD, SSBP2, C6orf136, CDK13, OR7D4, FBXO7, FASTKD4, SEPHS1, NCBP3, SEL1L3, PLAGL2, PICALM, HIF1AN, SLC5A3, G3BP2, RING1, JADE2, MED13L, PAPOLA, TLE3, MORF4L1, ZWILCH, MNT,
FUS, BCOR, AUP1, JKAMP, NUP37, L3MBTL3, PCGF3, TM2D3, MAML1, ALAS1, PAN2, CHIC2, DENND4A, SUPT7L, WSB2, PIP5K1C, EZH2, PCGF1, DPH5, CALR, ATPAF2, MMD, TM2D1, NCDN, BAHD1,
FAR1, BIN2, OR10G2, GPT, UROS, CLEC18B, DNTTIP1, GGA1, UBE2K, CCNF, PBX2, EBF4, OR10A3, SET, PRDM4, LUZP1, OTUB1, PAFAH2, MDH2, NUBPL, PIN1, HMBS, MBD2, LIPT2, MKI67,
CHD1, FOSL2, CCDC106, RBM34, HELT, DYRK1A, CLUH, GLS, YLPM1, TCEA1, ZNF644, ZNF668, ACSL4, BRD1, GIGYF1, CSDC2, DEFB134, NFATC3, MYLIP, CITED2, ZNF284, AAAS, SIRPB2, CSK, R3HDM1,
SPTLC2, SLC6A6, COQ10B, NR2C2, DNAJB4, CYGB, RHOXF2B, MRPL52, SFMBT2, IPO5, LOXL2, AGO2, UBE2T, PRR22, TM2D2, PIK3R1, ANKRD17, COX14, UQCC2, PIAS1, CBX3, ERCC4, WRAP53, HSF2, NUMBL,
CMTR2, OR4M1, COX16, HNRNPD, LIPT1, XPR1, TTLL2, ZNF410, RBM5, G6PD, GPS2, OGA, DENND1C, MTA2, NCOA3, MCAT, STAT3, WDR44, ZNF707, RFX1, PIK3R2, RGL3, H1-4, PYHIN1, ZBTB9,
LPCAT3, TMEM60, CELA2A, CDV3, RAVER1, COQ7, SLC43A3, SUPT20H, SAFB, FOXRED1, PLCL2, DNAAF5, DOT1L, IGFL2, CCL25, GTPBP10, CMTM6, VSIG10, CNBP, CPSF7, HACL1, OGFOD1, OR2T8, SSBP4, TOX2,
AGPS, GFM2, CHAMP1, PRR12, CD320, UQCC1, TCF3, IRF2BP2, FH, NUP188, TMEM209, ETS2, MTERF1, H3C3, RBM12B, MTHFS, XRCC4, ECSIT, PIH1D1, PQBP1, NGRN, JOSD1, TFG, ULBP2, COL23A1,
OR6C2, MRRF, ZNF589, RRAS, STUB1, ETV6, IRF2, KPTN, SMIM24, HNRNPF, ATP2B1, KMT2A, PER2, VPS13C, SREK1, THAP12, AXDND1, COMMD4, CD52, LRRC34, PPP1R21, PPCDC, FRAT1, PRAMEF2, GPIHBP1,
LYPLA2, FANCD2, RCE1, IP6K2, MTO1, OR2T5, DCPS, HCCS, PIP4P1, PPM1K, HMGCL, FAXDC2, BCKDHB, PATL1, MDM4, WDR4, SAA4, GTPBP3, FAM162B, RER1, SENP5, FAM167A, NFU1, DHX29, ARSG,
SOS1, SREK1IP1, GSS, BHLHE40, HCN3, ERCC1, ZNRF1, FANCA, BRPF1, BRIP1, OR10G9, ING5, MYB, RNF26, NDUFAF5, SCN2A, SLC25A51, PAGR1, METTL5, MBNL1, MRPS33, CNR2, MTF1, YAF2, NDUFS4,
DAPK3, FANCI, GDF11, PROP1, SP1, WASHC3, OR4N5, NAIF1, RBM18, MTG1, ACD, BEND3, SCO1, ZC3H7A, RCC2, IREB2, OAS1, EPHA2, DIXDC1, FANCL, KAT7, MTRFR, ZNF219, RARA, PDIK1L,
TFB1M, AK2, FBXO48, TRIP13, PARN, GCLC, CLK3, PET117, ZNF777, MATR3, RTN4IP1, DPH2, HERC2, PYM1, KIR2DL1, RNASEH2B, CNOT11, RPRD2, ITPK1, KAT14, ZBTB1, BSX, SLX9, CHTOP, SLC25A36,
ATXN2L, NDUFAF7, OR4A16, JMY, ZMIZ1, SLC9A1, TMEM164, DPH6, FDX1, LSP1, OR1L4, REXO2, RCOR1, CABIN1, STAM2, COX19, NDUFA9, SLX4, RBM26, VCF2, UQCC3, PPCS, TRIT1, WIPI2, PLXNC1,
PAXIP1, MARCHF8, DRAM1, SMARCD1, KAT2A, NT5DC3, WDR59, GPAT2, FBXO11, PRAMEF1, OR6X1, FRAT2, LDB1, RNF11, NARS2, VWCE, TRERF1, SPN, NDUFV2, NDUFB5, PRUNE1, EIF4E2, CBARP, TMEM259, PIAS4,
MSL3, CCND3, RNF149, STAT5A, QRICH1, CBFB, DCAF11, EED, MED23, GRB10, ZBTB7A, HEXIM2, CDK5RAP1, CMC1, ATXN7L3, RAD54L2, DRG2, DDI2, UBE3D, ZSWIM8, PLIN3, CLEC17A, RFWD3, ZKSCAN5, MTHFD1L,
NDUFS3, ZNF787, RNASEH2C, EIF4H, GRIN2D, TCTN3, UCHL3, GAGE12H, TOR1AIP2, ZEB2, NDRG1, VEZF1, PTGDR2, CARS2, SYNCRIP, RBM12, TRIR, RFFL, PTGR3, TADA2B, PLAC8, CYB5D1, PPM1D, INIP, SOCS5,
GOT2, OR1D5, GNB1, SPPL2A, ABHD11, RBFA, B3GAT2, COX15, OR10Z1, MSI2, FAF1, CHCHD3, NR1H4, CHD8, MICOS13, KMT5B, H2BC3, TACO1, ITGA7, USP17L13, TTC14, RGS10, TRIP12, COQ5, CENPF,
SLC31A1, CLPSL1, KPNA2, RNF5, NDUFA1, SCGB2B2, GCSH, RAPGEF3, HIBADH, IPO4, NDUFB2, KEAP1, ENTPD7, RETN, MRPS17, FANCC, UBE2J2, TSC2, ATP1B3, COQ3, MAPRE1, SDHA, DMAC2, EHBP1L1, COA6,
SIDT1, PFKM, CDCA3, LRRC10, CSF3R, NSD3, BLM, REPS1, TANC1, S1PR4, NDUFA10, TADA1, TMSB4X, FTO, HNRNPA2B1, UBAP2L, PGCKA1, DCAF15, H3C2, CMIP, MRPL42, GALE, DPH1, NAT9, KDSR,
LRRC8B, SEC14L1, DPP9, KAT6A, SAMD7, RMI2, NDUFC1, OR10A2, ATF7, AKAP8L, IPMK, DARS2, CDK10, CSRNP2, CSF3, TBC1D24, SLC16A1, FOXK1, ITGA10, FASTKD5, TRIM61, SLFN14, NUTM1, H2BC10, B3GNT8,
TAF3, NOA1, H4C9, SLC38A2, MED25, MED16, H3C11, GNG5, B9D1, HSPA14, PTGES3, PGM3, HTRA2, NAXD, PCNP, STK4, DAXX, ACAD9, OR2M7, NMNAT1, FAM241B, SLC25A1, NDUFAF6, CDIN1, OXSM,
CHKA, PDSS1, CFC1, CEP55, VPS29, NDUFV1, ATP5PF, TRIM49D1, MVB12A, GOLT1A, APOBEC3C, DLD, UTP14A, BRI3BP, CERS2, SMG8, CPOX, SRPK1, PDS5A, NUDT6, COMMD7, ZNF554, SLMAP, BRD9, TSLIG3B,
SCAF1, GAPVD1, FLCN, YTHDF2, HLA-C, PTPN7, RIMBP3, DLGAP5, IRF2BPL, NDUFS7, FBXO6, PCDHGA2, RAB22A, PMM2, TNFAIP1, SNN, PDE12, IBA57, POLG, FAM120B, NFATC2IP, NTF4, NUP210, USP32, MRM2,
METTL8, PITPNM2, MAP10, CYB5B, DIDO1, TFAP4, H3C6, STRIP1, RALA, ZFP36L2, ALPI, OR6C75, SIGLEC8, GPATCH8, MRPS15, OSM, PTP4A3, TRMT61A, SPEM1, PHF20, TAF5L, ZNF468, DHX30, STAG2, MEN1,
THOC6, LOC105375355, TUBG2, GPATCH11, COQ9, DUSP12, FGF21, ZNF320, NAA35, RECQL, FAAP100, RNASEH2A, CHFR, PPP1R18, POLE4, SETD5, ZBTB10, KNTC1, ZDHHC6, SETD1B, RAF1, SRA1, SRRM4, NUDCD1, DNAJC22,
COX10, ATP13A1, ARMC5, OR2H2, ZMYND8, HEXIM1, KGD4, POM121, SLC30A9, MAPK13, PIWIL1, POTEM, COL17A1, MTHFD1, MRM3, PSMF1, CCDC47, ARPC1A, OR6N2, C18ORF21, IP6K1, SLC25A26, UBE2G2, MEAF6, DHODH,
GRSF1, PHIP, OR2L13, RPUSD3, DNAJB6, HEMK2, TGM3, AMZ2, NDUFAF3, MRPL20, GSC2, PDE4A, CDS2, STK11, TAF6L, ELOF1, APLP1, COA3, UQCR10, PDE6G, HOXB3, DDX28, MRPL22, KNSTRN, MUS81

Gene set: EOL1
Link: https://depmap.org/portal/cell_line/ACH-000198
